# Torsades de Pointes

Organism: Homo sapiens
Source: Harmonizome dataset CTD Gene-Disease Associations
Set type: disease
Association: gene-disease associations by manual literature curation
Measurement: association by literature curation

A type of ventricular tachycardia characterized by polymorphioc QRS complexes that change in amplitue and cycle length, and thus have the appearance of oscillating around the baseline in the EKG. (Human Phenotype Ontology, HP_0001664)

Genes (205):
KCNH2, SCN5A, CYP3A4, SLC22A2, ABCB1, TNF, CASP3, CYP2D6, FOS, NUPR1, PRL, INHBE, SLC2A3, ASNS, BDNF, DEPP1, IL6, DRD2, SLC22A1, CYP2C9, SLC22A3, REN, SERPINA3, ASAH1, LSS,
GDPD3, MAPK3, TAGLN, CXCL8, MAPK1, IL1B, ABCB11, WIPI1, NOS2, CYP1A2, CASP7, EGR1, CREB1, GSTP1, BCL2, FABP1, CAT, CYP2C19, FNDC4, BAX, IL4, JUN, NR3C1, CCL2, CRH,
CAMK2A, NR0B2, ABCC2, HPN, ADRB1, NPPA, HRH1, AP1S1, INS, POMC, HCN4, SOD1, CASP9, ABCC3, HTR1A, MAPK8, ADRB2, NPY, DRD1, ARC, CALCA, CASP8, SOD2, FKBP1B, TGFB1,
HTR2C, PENK, MPO, SLC22A5, RELA, GAD1, CREM, CYP3A5, IL10, APP, GOT2, PHYH, FAS, NGF, CYP2C8, EDN1, HMOX1, IFNG, CES2, AKT1, CLU, VEGFA, PRKCE, AGT, HTR2A,
GABRA4, GFAP, EGFR, NOS3, ABCG2, TH, NR1I2, ICAM1, TP53, PPP3CA, IL1A, IL2, FOSB, JUNB, MMP9, MAPK14, HMGCS1, AVP, CAMK4, CYP1A1, CALR, GABRA1, ALDH1A1, TNFSF11, GRIA2,
CYP2J2, GSK3B, TAC1, SLC22A4, ERP29, BIRC5, NEFH, KCNA5, CCND3, NFKB1, ADCY5, OPRM1, IGF1, MAOA, CYP2B6, GRIN2A, CKM, DDIT3, BCL2L1, NFKBIA, UGT1A1, VIM, DCAF8, ADORA1, EGR2,
GAL, GRIA1, S100A9, NTF3, CYP2E1, ADRB3, CASP2, PRKCD, BNIP3, ATP2A2, RGS2, GRM1, RYR2, ANGPT2, TNFSF10, CA2, PER2, TIMP1, APAF1, NCF2, S100B, NR4A1, SCNN1A, CDKN2C, KCNE2,
GRIK2, GABBR1, SCD, PARP1, BCL2L11, CCL3, GABRB1, TNFRSF1A, UGT1A9, SLC8A1, IL33, HEXA, OMD, DBH, NTRK2, TSHB, STXBP1, HOMER1, HSPA8, GABRB3, DRD3, VCAM1, MMP2, PDE4A, PLAT,
UGT2B17, CES1, F3, GJA1, MYH6

Link: http://ctdbase.org/detail.go?type=disease&acc=MESH:D016171
